Organism: Drosophila melanogaster
Source: FlyEnrichr library GO Biological Process GeneRIF Predicted zscore
Set type: genes predicted for the term from their co-expression with genes already linked to it

Genes (12):
AGO1, aPKC, chn, DIP2, disp, Eph, Ephrin, g, Pc, psq, RhoGAPp190, Wnt5

Gene list: synaptic vesicle endocytosis (GO:0048488)
